# Infection by human herpesvirus 6

Organism: Homo sapiens
Source: DisGeNET, all sources
Class: Disease or Syndrome

Score below 0.1, mostly text-mined (19):
CD46, CPT2, CREB1, CSF2, CTSS, IFNB1, IFNG, IL6, IL10, IRF5, LAMC2, POLG, MAPK8, MAPK9, TRBV20OR9-2, TP53, TLR9, ACOT13, LINC01194

UMLS: C0854530
